GOMF_MEMBRANE_MEMBRANE_ADAPTOR_ACTIVITY
Mus musculus, MSigDB 2026.2.Mm, GO molecular function

membrane-membrane adaptor activity

Exact source: GO:0140177

Members (22):
Bnip3 Cplx2 Gramd2a Nme3 Nme4 Nrxn1 Pdzd8 Retreg1 Retreg2 Retreg3 Selenon Stx1b Stxbp1 Syde1 Syt1 Tprg1l Trabd Unc13a Unc13b Vapa Ykt6 Zfyve27
